Gene list: Paraneoplastic Cerebellar Degeneration
Species: Homo sapiens
Database: Enrichr library DisGeNET
Set type: genes associated with a disease
Resource: https://www.disgenet.org

Genes (13):
- CA8 (carbonic anhydrase 8 (inactive))
- CDR1 (cerebellar degeneration related 1)
- CDR2 (cerebellar degeneration related protein 2)
- COX8A (cytochrome c oxidase subunit 8A)
- CREB3 (cAMP responsive element binding protein 3)
- CST3 (cystatin C)
- ERBB2 (erb-b2 receptor tyrosine kinase 2)
- FABP7 (fatty acid binding protein 7)
- LOC101060399
- MAS1L (MAS1 proto-oncogene like, G protein-coupled receptor)
- MAZ (MYC associated zinc finger protein)
- ZIC1 (Zic family zinc finger 1)
- ZIC4 (Zic family zinc finger 4)
